GO term: chloride transmembrane transport
Species: Escherichia coli K-12
Database: Gene Ontology annotations
Description: The process in which chloride is transported across a membrane.
Identifier: GO:1902476
Parent terms: is a chloride transport; is a monoatomic anion transmembrane transport
Aspect: biological process
Evidence codes: IBA biological aspect of ancestor; IDA direct assay; IEA electronic annotation; RCA reviewed computational analysis

Genes annotated directly (4):
- clcA (chloride:H(+) antiporter ClcA): involved in, IDA PMID:14985752; IBA
- clcB (putative chloride:H(+) antiporter ClcB): acts upstream of or within, RCA PMID:10539975 | involved in, IBA
- yfeO (putative transport protein YfeO): involved in, IBA
- yneE (PF01062 family inner membrane protein YneE): involved in, IEA
